Organism: Homo sapiens
Source: Enrichr library BioPlanet 2019
Set type: genes taking part in a curated pathway
Resource: https://tripod.nih.gov/bioplanet/

Genes (67):
ACADM, ADCYAP1, ADCYAP1R1, AR, ASCL1, AVP, C4A, C4B, C4B_2, CAV3, CC2D1A, CDCA7L, CHRNA4, CHRNB2, CHRNB4, CREB1, CTCF, CXCL8, DDC, DEAF1, ECE1, EN1, EP300, ESR2, FEV,
FOXM1, GATA2, GATA3, GNB3, HADHA, HES1, HES5, HSPD1, HTR1A, HTR2A, IL10, IL6, IL6R, KCNH2, KCNQ1, LMX1B, MAOA, NFKB1, NFYA, NKX2-2, NKX3-1, NR3C1, PHOX2A, PHOX2B, POU3F2,
PPARGC1A, PPARGC1B, REST, RET, RORA, RYR2, SCN5A, SLC6A4, SLC9A3, SP1, TLX3, TNF, TPH1, TPH2, VIPR1, VIPR2, YBX1

Set: SIDS susceptibility pathways
